Monocyte, Thymus
Homo sapiens, CellMarker 2.0

Cell Ontology: CL:0000576
Papers: Conventional and Computational Flow Cytometry Analyses Reveal Sustained Human Intrathymic T Cell Development From Birth Until Puberty. Frontiers in immunology 2020 (PMID 32849574)
Tissue: Thymus
Condition: normal

Marker genes (3):
- HLA-DR: experiment (PMID 32849574)
- CD14 (CD14 molecule): experiment (PMID 32849574)
- FCGR3A (Fc gamma receptor IIIa): reported as CD16; experiment (PMID 32849574)
